Compound: PD227887
Species: Homo sapiens
Database: Probes & Drugs

Targets (6):
- FFP: biochemical pActivity 4.3
- TGR: biochemical pActivity 6.05
- MAPT (microtubule associated protein tau): biochemical pActivity 4.95
- FBXO3 (F-box protein 3): biochemical pActivity 5.35
- ALDH1A1 (aldehyde dehydrogenase 1 family member A1): biochemical pActivity 4.85
- FTL (ferritin light chain): biochemical pActivity 4.5
